GO term: ADP biosynthetic process
Species: Danio rerio
Database: Gene Ontology annotations
Description: The chemical reactions and pathways resulting in the formation of ADP, adenosine 5'-diphosphate.
Identifier: GO:0006172
Synonyms: ADP anabolism; ADP biosynthesis; ADP formation; ADP synthesis
Parent terms: is a purine ribonucleotide biosynthetic process; is a purine ribonucleoside diphosphate biosynthetic process; is a ADP metabolic process
Aspect: biological process
Evidence codes: IBA biological aspect of ancestor; IEA electronic annotation

Genes annotated directly (3):
- ak1 (adenylate kinase 1): involved in, IEA
- ak2 (adenylate kinase 2): involved in, IEA; IBA
- ak3 (adenylate kinase 3): involved in, IEA
